Organism: Homo sapiens
Source: Enrichr library DisGeNET
Set type: genes associated with a disease
Resource: https://www.disgenet.org

Genes (76):
- ABCB1 (ATP binding cassette subfamily B member 1)
- ABCC1 (ATP binding cassette subfamily C member 1 (ABCC1 blood group))
- ACTB (actin beta)
- AIP (AHR interacting HSP90 co-chaperone)
- ARHGAP24 (Rho GTPase activating protein 24)
- ARR3 (arrestin 3)
- ATRX (ATRX chromatin remodeler)
- BCAR1 (BCAR1 scaffold protein, Cas family member)
- CALM1 (calmodulin 1)
- CALM2 (calmodulin 2)
- CALM3 (calmodulin 3)
- CASR (calcium sensing receptor)
- CAV1 (caveolin 1)
- CCND1 (cyclin D1)
- CDC73 (cell division cycle 73)
- CDKN1A (cyclin dependent kinase inhibitor 1A)
- CDKN1B (cyclin dependent kinase inhibitor 1B)
- CDKN2A (cyclin dependent kinase inhibitor 2A)
- CDKN2B (cyclin dependent kinase inhibitor 2B)
- CDKN2C (cyclin dependent kinase inhibitor 2C)
- CDKN2D (cyclin dependent kinase inhibitor 2D)
- CDKN3 (cyclin dependent kinase inhibitor 3)
- CHGA (chromogranin A)
- CIB1 (calcium and integrin binding 1)
- CSE1L (chromosome segregation 1 like)
- CTNNB1 (catenin beta 1)
- CTNND1 (catenin delta 1)
- CXADR (CXADR cell adhesion molecule)
- CXADRP1 (CXADR pseudogene 1)
- CYP27B1 (cytochrome P450 family 27 subfamily B member 1)
- ESR1 (estrogen receptor 1)
- EZH2 (enhancer of zeste 2 polycomb repressive complex 2 subunit)
- FGFR2 (fibroblast growth factor receptor 2)
- FZD1 (frizzled class receptor 1)
- FZD5 (frizzled class receptor 5)
- G6PD (glucose-6-phosphate dehydrogenase)
- GAPDH (glyceraldehyde-3-phosphate dehydrogenase)
- GCM2 (GCM transcription factor 2)
- HPT (hypoparathyroidism)
- HTC2 (hypertrichosis 2 (generalized, congenital))
- KL (klotho)
- KLK6 (kallikrein related peptidase 6)
- LEP (leptin)
- LRP2 (LDL receptor related protein 2)
- LRP5 (LDL receptor related protein 5)
- MEN1 (menin 1)
- MIR126 (microRNA 126)
- MIR296 (microRNA 296)
- MRPL28 (mitochondrial ribosomal protein L28)
- NF1 (neurofibromin 1)
- NR1I3 (nuclear receptor subfamily 1 group I member 3)
- NXT1 (nuclear transport factor 2 like export factor 1)
- POT1 (protection of telomeres 1)
- POTEF (POTE ankyrin domain family member F)
- PRKAR1A (protein kinase cAMP-dependent type I regulatory subunit alpha)
- PRKG1 (protein kinase cGMP-dependent 1)
- PRLR (prolactin receptor)
- PRUNE2 (prune homolog 2 with BCH domain)
- PTH (parathyroid hormone)
- PTHLH (parathyroid hormone like hormone)
- RAD51 (RAD51 recombinase)
- RASSF1 (Ras association domain family member 1)
- RET (ret proto-oncogene)
- RGS5 (regulator of G protein signaling 5)
- SMAD3 (SMAD family member 3)
- SPG7 (SPG7 matrix AAA peptidase subunit, paraplegin)
- SUB1 (SUB1 regulator of transcription)
- SYT1 (synaptotagmin 1)
- TBC1D9 (TBC1 domain family member 9)
- TP53 (tumor protein p53)
- TP73 (tumor protein p73)
- TRIM13 (tripartite motif containing 13)
- TRPV6 (transient receptor potential cation channel subfamily V member 6)
- TSC1 (TSC complex subunit 1)
- USP14 (ubiquitin specific peptidase 14)
- VDR (vitamin D receptor)

Set: Parathyroid Adenoma
